TAS1R2 (Homo sapiens): relations recorded in curated interaction databases

TAS1R2 interacts with ADAMTS2 (BioGRID) [PMID 33961781]; ANO6 (BioGRID) [PMID 33961781]; ASPHD2 (BioGRID) [PMID 33961781]; ATP11C (BioGRID) [PMID 33961781]; ATP2B2 (BioGRID) [PMID 33961781]; BTN2A2 (BioGRID) [PMID 33961781]; CANX (BioGRID) [PMID 33961781]; DHFR2 (BioGRID) [PMID 33961781]; EDA (BioGRID) [PMID 33961781]; FDFT1 (BioGRID) [PMID 33961781]; GJA1 (BioGRID) [PMID 33961781]; GJC1 (BioGRID) [PMID 33961781]; HYAL2 (BioGRID) [PMID 33961781]; LRFN3 (BioGRID) [PMID 33961781]; LRP12 (BioGRID) [PMID 33961781]; LRRC3 (BioGRID) [PMID 33961781]; MANEA (BioGRID) [PMID 33961781]; NMU (BioGRID) [PMID 33961781]; OSBPL8 (BioGRID) [PMID 33961781]; PLEKHB1 (BioGRID) [PMID 33961781]; QTRT1 (BioGRID) [PMID 33961781]; SLITRK5 (BioGRID) [PMID 33961781]; ST3GAL4 (BioGRID) [PMID 33961781]; STARD3 (BioGRID) [PMID 33961781]; TAS1R3 (BioGRID) [PMID 11894099].
TAS1R2 interacts with UPK3BL1 (BioGRID) [PMID 33961781].